protein-disulfide reductase activity
Homo sapiens, Gene Ontology annotations

Catalysis of the reaction: a protein with reduced sulfide groups = a protein with oxidized disulfide bonds.

Identifier: GO:0015035
Synonyms: peptide disulfide oxidoreductase activity; peptide disulphide oxidoreductase activity; protein disulfide oxidoreductase activity; protein disulfide-oxidoreductase activity; protein disulphide oxidoreductase activity
Parent terms: is a disulfide oxidoreductase activity; is a catalytic activity, acting on a protein
Child terms with annotated genes: flavin-dependent sulfhydryl oxidase activity (5); protein-disulfide reductase (glutathione) activity (3); protein-disulfide reductase [NAD(P)H] activity (9)
Aspect: molecular function
Evidence codes: EXP inferred from experiment; IBA biological aspect of ancestor; IDA direct assay; IEA electronic annotation; IMP mutant phenotype; ISS sequence or structural similarity; NAS non-traceable author statement

Genes annotated directly (26):
- CCS (copper chaperone for superoxide dismutase): enables, IDA (has input CCS) PMID:24026195
- CHCHD4 (coiled-coil-helix-coiled-coil-helix domain containing 4): enables, IMP PMID:19182799; IMP PMID:23676665; IDA PMID:26387864; IMP (has input NDUFAF8; occurs in mitochondrial intermembrane space) PMID:37159021; 2 more
- COA6 (cytochrome c oxidase assembly factor 6): enables, IDA (has input SCO1; has input SCO2; has input MT-CO2) PMID:31851937; IBA
- COA7 (cytochrome c oxidase assembly factor 7): enables, IDA (has input SCO1; has input SCO2) PMID:35210360; IBA
- DNAJC10 (DnaJ heat shock protein family (Hsp40) member C10): enables, IDA PMID:23769672; IBA; IEA
- ERO1A (endoplasmic reticulum oxidoreductase 1 alpha): enables, IEA; IBA
- ERO1B (endoplasmic reticulum oxidoreductase 1 beta): enables, EXP PMID:11707400; EXP PMID:16407158; EXP PMID:21091435; IEA; 1 more
- GFER (growth factor, augmenter of liver regeneration): enables, IDA PMID:22224850
- GLRX2 (glutaredoxin 2): enables, IBA; IEA
- P4HB (prolyl 4-hydroxylase subunit beta): enables, IDA PMID:16677074; EXP PMID:21308844; IDA (part of positive regulation of viral entry into host cell; part of positive regulation of T cell migration; occurs in external side of plasma membrane) PMID:21670307; IEA
- PDIA2 (protein disulfide isomerase family A member 2): enables, IDA PMID:16677074; IEA
- PDIA3 (protein disulfide isomerase family A member 3): enables, IDA PMID:16677074; IEA
- PDIA4 (protein disulfide isomerase family A member 4): enables, IDA PMID:16677074; IEA
- PDIA5 (protein disulfide isomerase family A member 5): enables, IDA PMID:16677074
- PDIA6 (protein disulfide isomerase family A member 6): enables, IDA PMID:16677074; IBA
- SCO2 (synthesis of cytochrome C oxidase 2): enables, IDA PMID:19336478
- STAB1 (stabilin 1): enables, NAS PMID:12077138
- STAB2 (stabilin 2): enables, NAS PMID:12077138
- TMX1 (thioredoxin related transmembrane protein 1): enables, IDA PMID:22228764
- TMX3 (thioredoxin related transmembrane protein 3): enables, IDA PMID:15623505
- TXN (thioredoxin): enables, IDA PMID:17182577; IDA PMID:19032234; IDA PMID:2176490; IEA; 1 more
- TXN2 (thioredoxin 2): enables, IEA
- TXNDC12 (thioredoxin domain containing 12): enables, IDA PMID:18628206
- TXNDC2 (thioredoxin domain containing 2): enables, IBA
- TXNDC5 (thioredoxin domain containing 5): enables, ISS; IEA
- TXNL1 (thioredoxin like 1): enables, IBA

Shown not to apply (1):
- TXNDC8 (thioredoxin domain containing 8): enables, IDA PMID:15181017

Further genes annotated to more specific terms (10):
- CLIC3 (CLIC family member 3)
- NXN (nucleoredoxin)
- PGK1 (phosphoglycerate kinase 1)
- QSOX1 (quiescin sulfhydryl oxidase 1)
- QSOX2 (quiescin sulfhydryl oxidase 2)
- SELENOT (selenoprotein T)
- TXNDC17 (thioredoxin domain containing 17)
- TXNRD1 (thioredoxin reductase 1)
- TXNRD2 (thioredoxin reductase 2)
- TXNRD3 (thioredoxin reductase 3)
